Set: pkd3
Species: Homo sapiens
Database: Harmonizome dataset GeneRIF Biological Term Annotations
Set type: biological term
Association: gene-biological term associations from literature-supported statements describing functions of genes
Measurement: association by literature curation

Genes (13):
CLDN1, GIT1, HDAC1, MMP7, PKD2, PKD3, PLAU, PRKD2, PRKD3, PXN, RELA, RPS6KB1, VAMP2
